# hepatoencephalopathy due to combined oxidative phosphorylation defect type 1

Organism: Homo sapiens
Source: GenCC gene-disease validity submissions

Genes (1):
- GFM1 (G elongation factor mitochondrial 1): strong (autosomal recessive, Labcorp Genetics (formerly Invitae)) PMID:16632485 PMID:17160893; supportive (autosomal recessive, Orphanet) PMID:23430926; definitive (autosomal recessive, G2P) PMID:17160893; strong (autosomal recessive, PanelApp Australia) PMID:25852744 PMID:26937387; 1 more

Identifier: MONDO:0012191
